Organism: Homo sapiens
Source: miEAA, miRTarBase mature

microRNAs (63):
hsa-miR-1206 hsa-miR-1255a hsa-miR-1255b-5p hsa-miR-135b-3p hsa-miR-193b-3p hsa-miR-26b-5p hsa-miR-3121-5p hsa-miR-3674 hsa-miR-369-3p hsa-miR-374a-5p hsa-miR-374b-5p hsa-miR-3914 hsa-miR-548a-3p hsa-miR-548a-5p hsa-miR-548ab hsa-miR-548ac hsa-miR-548ad-5p hsa-miR-548ae-3p hsa-miR-548ae-5p hsa-miR-548ah-3p hsa-miR-548aj-3p hsa-miR-548ak hsa-miR-548am-3p hsa-miR-548am-5p hsa-miR-548ap-5p
hsa-miR-548aq-3p hsa-miR-548aq-5p hsa-miR-548ar-3p hsa-miR-548ar-5p hsa-miR-548as-5p hsa-miR-548au-5p hsa-miR-548av-5p hsa-miR-548ay-5p hsa-miR-548az-3p hsa-miR-548b-5p hsa-miR-548bb-3p hsa-miR-548bb-5p hsa-miR-548c-5p hsa-miR-548d-3p hsa-miR-548d-5p hsa-miR-548e-3p hsa-miR-548f-3p hsa-miR-548h-3p hsa-miR-548h-5p hsa-miR-548i hsa-miR-548j-3p hsa-miR-548j-5p hsa-miR-548k hsa-miR-548l hsa-miR-548o-5p
hsa-miR-548w hsa-miR-548x-3p hsa-miR-548y hsa-miR-548z hsa-miR-5582-3p hsa-miR-559 hsa-miR-5692b hsa-miR-5692c hsa-miR-6516-3p hsa-miR-7156-3p hsa-miR-8054 hsa-miR-8065 hsa-miR-8084

microRNA set: SPC25
